# membrane repolarization during ventricular cardiac muscle cell action potential

Organism: Macaca mulatta
Source: Gene Ontology annotations
Aspect: biological process
Evidence codes: IBA biological aspect of ancestor; IEA electronic annotation

The process in which ions are transported across a membrane such that the ventricular cardiomyocyte membrane potential changes in the direction from the positive membrane potential at the peak of the action potential towards the negative resting potential.

Genes annotated directly (1):
- KCNQ1 (potassium voltage-gated channel subfamily Q member 1): involved in, IBA; IEA

Genes annotated directly: involved in, IEA (7):
- DLG1 (discs large MAGUK scaffold protein 1)
- KCNE3 (potassium voltage-gated channel subfamily E regulatory subunit 3)
- KCNE4 (potassium voltage-gated channel subfamily E regulatory subunit 4)
- KCNE5 (potassium voltage-gated channel subfamily E regulatory subunit 5)
- KCNH2 (potassium voltage-gated channel subfamily H member 2)
- KCNJ8 (potassium inwardly rectifying channel subfamily J member 8)
- MRPS6 (mitochondrial ribosomal protein S6)

Identifier: GO:0098915
Parent terms: is a membrane repolarization during cardiac muscle cell action potential; is a ventricular cardiac muscle cell membrane repolarization; part of ventricular cardiac muscle cell action potential
